Set: PIP2(20:4(8Z,11Z,14Z,17Z)/18:1(11Z))
Species: Homo sapiens
Database: Harmonizome dataset HMDB Metabolites of Enzymes
Link: http://www.hmdb.ca/metabolites/HMDB10138
Set type: metabolite
Association: protein-metabolite associations by manual literature curation
Measurement: association by literature curation

Genes (80):
- ACAP1 (ArfGAP with coiled-coil, ankyrin repeat and PH domains 1)
- ASAP1 (ArfGAP with SH3 domain, ankyrin repeat and PH domain 1)
- ATP10A (ATPase phospholipid transporting 10A (putative))
- ATP10B (ATPase phospholipid transporting 10B (putative))
- ATP10D (ATPase phospholipid transporting 10D (putative))
- ATP11A (ATPase phospholipid transporting 11A)
- ATP11B (ATPase phospholipid transporting 11B (putative))
- ATP11C (ATPase phospholipid transporting 11C (ATP11C blood group))
- ATP8A1 (ATPase phospholipid transporting 8A1)
- ATP8A2 (ATPase phospholipid transporting 8A2)
- ATP8B1 (ATPase phospholipid transporting 8B1)
- ATP8B2 (ATPase phospholipid transporting 8B2)
- ATP8B3 (ATPase phospholipid transporting 8B3)
- ATP8B4 (ATPase phospholipid transporting 8B4 (putative))
- ATP9A (ATPase phospholipid transporting 9A)
- CAVIN2 (caveolae associated protein 2)
- INPP5D (inositol polyphosphate-5-phosphatase D)
- INPPL1 (inositol polyphosphate phosphatase like 1)
- PIGA (phosphatidylinositol glycan anchor biosynthesis class A)
- PIGB (phosphatidylinositol glycan anchor biosynthesis class B)
- PIGC (phosphatidylinositol glycan anchor biosynthesis class C)
- PIGF (phosphatidylinositol glycan anchor biosynthesis class F)
- PIGG (phosphatidylinositol glycan anchor biosynthesis class G (EMM blood group))
- PIGH (phosphatidylinositol glycan anchor biosynthesis class H)
- PIGL (phosphatidylinositol glycan anchor biosynthesis class L)
- PIGM (phosphatidylinositol glycan anchor biosynthesis class M)
- PIGN (phosphatidylinositol glycan anchor biosynthesis class N)
- PIGO (phosphatidylinositol glycan anchor biosynthesis class O)
- PIGQ (phosphatidylinositol glycan anchor biosynthesis class Q)
- PIGS (phosphatidylinositol glycan anchor biosynthesis class S)
- PIGT (phosphatidylinositol glycan anchor biosynthesis class T)
- PIGU (phosphatidylinositol glycan anchor biosynthesis class U)
- PIGV (phosphatidylinositol glycan anchor biosynthesis class V)
- PIGW (phosphatidylinositol glycan anchor biosynthesis class W)
- PIGX (phosphatidylinositol glycan anchor biosynthesis class X)
- PIGY (phosphatidylinositol glycan anchor biosynthesis class Y)
- PIGZ (phosphatidylinositol glycan anchor biosynthesis class Z (Gwada blood group))
- PIK3C3 (phosphatidylinositol 3-kinase catalytic subunit type 3)
- PIK3CA (phosphatidylinositol-4,5-bisphosphate 3-kinase catalytic subunit alpha)
- PIK3CB (phosphatidylinositol-4,5-bisphosphate 3-kinase catalytic subunit beta)
- PIK3CD (phosphatidylinositol-4,5-bisphosphate 3-kinase catalytic subunit delta)
- PIK3CG (phosphatidylinositol-4,5-bisphosphate 3-kinase catalytic subunit gamma)
- PIP4P1 (phosphatidylinositol-4,5-bisphosphate 4-phosphatase 1)
- PIP4P2 (phosphatidylinositol-4,5-bisphosphate 4-phosphatase 2)
- PISD (phosphatidylserine decarboxylase)
- PITPNA (phosphatidylinositol transfer protein alpha)
- PITPNB (phosphatidylinositol transfer protein beta)
- PITPNC1 (phosphatidylinositol transfer protein cytoplasmic 1)
- PITPNM1 (phosphatidylinositol transfer protein membrane associated 1)
- PITPNM2 (phosphatidylinositol transfer protein membrane associated 2)
- PITPNM3 (PITPNM family member 3)
- PLA1A (phospholipase A1 member A)
- PLCB1 (phospholipase C beta 1)
- PLCB2 (phospholipase C beta 2)
- PLCB3 (phospholipase C beta 3)
- PLCB4 (phospholipase C beta 4)
- PLCD1 (phospholipase C delta 1)
- PLCD3 (phospholipase C delta 3)
- PLCD4 (phospholipase C delta 4)
- PLCE1 (phospholipase C epsilon 1)
- PLCG1 (phospholipase C gamma 1)
- PLCG2 (phospholipase C gamma 2)
- PLCH1 (phospholipase C eta 1)
- PLCH2 (phospholipase C eta 2)
- PLCXD1 (phosphatidylinositol specific phospholipase C X domain containing 1)
- PLCXD2 (phosphatidylinositol specific phospholipase C X domain containing 2)
- PLCXD3 (phosphatidylinositol specific phospholipase C X domain containing 3)
- PLCZ1 (phospholipase C zeta 1)
- PLEKHA8 (pleckstrin homology domain containing A8)
- PLSCR1 (phospholipid scramblase 1)
- PLSCR2 (phospholipid scramblase 2)
- PLSCR3 (phospholipid scramblase 3)
- PLSCR4 (phospholipid scramblase 4)
- PLSCR5 (phospholipid scramblase family member 5)
- PLTP (phospholipid transfer protein)
- PREX1 (phosphatidylinositol-3,4,5-trisphosphate dependent Rac exchange factor 1)
- PTDSS1 (phosphatidylserine synthase 1)
- PTDSS2 (phosphatidylserine synthase 2)
- PTEN (phosphatase and tensin homolog)
- TPTE2 (transmembrane phosphoinositide 3-phosphatase and tensin homolog 2)
